Disease: Meckel syndrome 6
Species: Homo sapiens
Database: Alliance of Genome Resources disease annotations
Description: A Meckel syndrome that has material basis in an autosomal recessive mutation of the CC2D2A gene on chromosome 4p15.32.
Identifier: DOID:0070120
Synonyms: Meckel-Gruber syndrome, type 6; Meckel syndrome, type 6; MKS6
Parent terms: is a Meckel syndrome; is a polycystic kidney disease; is a Encephalocele
Evidence codes: IAGP association of genotype and phenotype

Associated genes (1):
- CC2D2A (coiled-coil and C2 domain containing 2A): implicated, IAGP
